42MGBA
Homo sapiens, Harmonizome dataset CCLE Cell Line Gene Mutation Profiles

Set type: cell line
Association: gene-cell line associations by mutation of gene in cell line
Measurement: gene mutation by hybrid capture sequencing

Genes (79):
ACACA, ACOXL, ADAM17, ADAM28, AKAP12, ALPK1, ALPK2, ARHGEF7, AXIN1, BCR, BMP4, BRDT, BRIP1, CHIC2, CLTCL1, CREB3L2, DAXX, DCLK1, DLC1, DNAH8, EDN1, EPHA6, ESR2, ETV1, FGFR3,
FLI1, FMN2, FN1, GRIA3, GTSE1, HDAC6, HIF1A, HNF1A, IL21R, ILK, ITPR2, KLK7, LIFR, MAF, MAML3, MAP3K1, MAP3K14, MAP3K5, MAPKAPK3, MAST3, MCM3AP-AS1, MECOM, MIEN1, MYO3B, NCAM1,
NEK3, NEK9, NFIA, NOTCH4, NR1H2, PAX3, PGR, PICALM, PMS1, PRKDC, PTEN, RASGRF1, RB1, RECQL4, RHPN2, RPS6KA5, RPS6KL1, SACS, STK25, STK31, TLE1, TMEM123, TNRC6B, TP53, TRIM33,
TRIM37, TTN, VEGFC, ZMYND10
